RNF144A
Homo sapiens, Harmonizome dataset Pathway Commons Protein-Protein Interactions

ring finger protein 144A. The protein encoded by this protein contains a RING finger, a motif known to be involved in protein-DNA and protein-protein interactions. The mouse counterpart of this protein has been shown to interact with Ube2l3/UbcM4, which is an ubiquitin-conjugating enzyme involved in embryonic development. [provided by RefSeq, Jul 2008] (NCBI Entrez Gene Database, 9781)

Link: http://www.ncbi.nlm.nih.gov/gene/9781
Set type: interacting protein
Association: protein-protein associations from low-throughput or high-throughput protein-protein interaction data
Measurement: association by data aggregation

Genes (12):
- E2F1 (E2F transcription factor 1)
- E2F2 (E2F transcription factor 2)
- E2F3 (E2F transcription factor 3)
- E2F4 (E2F transcription factor 4)
- UBE2H (ubiquitin conjugating enzyme E2 H)
- UBE2K (ubiquitin conjugating enzyme E2 K)
- UBE2L3 (ubiquitin conjugating enzyme E2 L3)
- UBE2L6 (ubiquitin conjugating enzyme E2 L6)
- UBE2V1 (ubiquitin conjugating enzyme E2 V1)
- UBE2V2 (ubiquitin conjugating enzyme E2 V2)
- USP21 (ubiquitin specific peptidase 21)
- USP32 (ubiquitin specific peptidase 32)
